# reticular dysgenesis

Organism: Homo sapiens
Source: GenCC gene-disease validity submissions

Genes (1):
- AK2 (adenylate kinase 2): definitive (autosomal recessive, Ambry Genetics); definitive (autosomal recessive, ClinGen) PMID:6182143 PMID:19043416; strong (autosomal recessive, Labcorp Genetics (formerly Invitae)) PMID:19043416 PMID:19043417; supportive (autosomal recessive, Orphanet) PMID:19043416; 2 more

Identifier: MONDO:0009973
